Organism: Mus musculus (genes given as human orthologs)
Source: Harmonizome dataset Allen Brain Atlas Adult Mouse Brain Tissue Gene Expression Profiles
Set type: tissue
Association: gene-tissue associations by differential expression of gene across tissues
Measurement: gene expression by in situ hybridization

High expression (344):
AP1G2, RASSF10, DACH2, MCAM, RWDD1, NINJ1, HDDC2, RHBDD3, TIMM10, GORAB, XK, NXPE3, KLRG1, ZCRB1, OR4B1, CDX4, NIPBL, EIF1AX, RASSF6, DMGDH, ORAI1, RMC1, DCAF12, TUFM, FN3K,
STK32A, PKN3, SCAMP1, EXOC2, EID3, RPAIN, UBR1, CA1, PRDX2, CASP14, RPRD2, IDI1, RUVBL2, BCL2L13, WDR7, TEX55, NIF3L1, KLHL27, NFKBIB, FKBP11, PPP2R2D, LAYN, VEZF1, UFD1, P2RX5,
NCF1, DMP1, SARM1, POLR2J, EEF1AKMT2, DBH, AHNAK2, BLZF1, CYREN, FLT4, BOD1, ADAMTS14, CKAP5, DFFA, RNF113A, EVPL, SHISAL2B, EPRS1, H1-3, TAB3, NOG, UPK3BL1, SLC35F2, MRPL18, OSTF1,
PEX6, TMEM86B, LYRM1, DNPEP, LGALS2, GGA3, CDK1, SLC41A2, COX6B1, PDE12, KCNJ14, LARP4, GRAP, MRPS33, ARHGAP15, RBM46, PRR14L, RADX, MAOA, FBXL18, TPD52L3, IPO11, NME1, LCP1, TNS1,
PTCD3, CHODL, CFL2, PHIP, SENP5, ZNF592, CIDEC, SUPV3L1, SKAP2, ZGRF1, MON1A, UTS2, ERAL1, SURF2, TBC1D31, SUPT4H1, PACRG, TTK, RAMAC, ZSCAN22, USP14, SIAE, YEATS2, PLS1, NQO2,
CDKN3, TELO2, ZNF354B, ELL3, FGF1, ITPRIP, CHPF, ITM2A, RIOX1, TANGO6, NUBP1, OVCH2, TTC36, CRYGN, CACYBP, SFTPC, UPP2, SLC5A7, LZTS2, LRRC41, DDX51, ARHGEF18, BBOF1, ASB13, ABCA1,
KCNRG, CCDC191, FYTTD1, CCDC186, ADIPOR1, FMO3, FES, MRPL21, MAP3K13, MEP1B, CKB, DDX10, LGMN, SLC6A2, AKTIP, SLC18A3, ASXL1, TRAPPC1, HPS3, RAB3GAP2, TMEM126B, ORC1, LIPF, COQ10A, LENG1,
ING3, FAM8A1, CREBL2, NME2, FMC1, GPR180, NEUROD4, ARL14EPL, MOB2, C8orf58, IGSF10, TAGLN3, CAPRIN1, ZBTB25, TMEM121, ATXN10, TM2D1, IGHMBP2, MBD5, SRP19, ZCCHC2, PGAP4, PFDN1, CCDC43, VGLL4,
METAP1, ERCC5, CEP152, VIRMA, DCAF15, CCDC92, MRPL34, R3HCC1L, MUC5B, DYNC1LI2, RPA2, PAQR7, MAP1B, CTSW, PDCD6IP, UBE2V2, STAT2, ZDHHC3, CCDC110, TSEN2, TTC9C, ZNF526, RETSAT, ARMCX2, CD55,
CRYGS, EEA1, SLC29A2, TSPAN12, LRBA, ZMAT2, TNK2, IAH1, TDRP, SS18L2, TDP2, TMEM87A, KDM6B, KLHL6, PPP2R2A, MSANTD1, REL, ENTPD3, BCL2, IP6K3, RPP30, P2RX6, MPLKIP, TIMM8A, NABP1,
TRIM72, GULP1, DIPK1A, TRIM42, NCBP3, KLK14, BCHE, FAABTP, ZMYM1, SPARCL1, COPRS, IMPA1, SMIM20, SYNC, CCT3, TMEM43, ZNHIT1, PYGB, TMEM106A, HAS3, PWWP2B, S100A14, RPS18, WARS1, PSTK,
MUTYH, LIG3, COL14A1, STK31, LOC100130301, PCYT2, DPYSL3, CMPK2, CAND1, SGCB, CPEB3, GSDMD, DQX1, EHD3, DTX3L, GIMAP1-GIMAP5, MFAP3L, ELMOD2, ENPEP, EID2, UTS2B, PARD3B, TRAPPC4, MIGA1, LRRC61,
CISD3, ITGA9, CYB5R1, AP1M1, CAPN2, ACOX2, CDV3, GPX4, THRSP, KCTD15, MSH2, CCDC87, ANKS1A, BEND6, RAB3GAP1, HIBCH, ZNF449, ATG2A, FAM228A, GLRA4, RBAK, ITPR3, FLAD1, GPR107, APMAP,
ZZEF1, TTC23L, CD151, PROSER1, THEM6, KATNIP, BABAM1, HADHA, TBCD, CAT, ANXA4, UFSP2, PAPPA, C9orf72, CYP39A1, NUCB1, ETNK1, TAF6L, ABCB9

Low expression (278):
OR2T1, SUSD5, OR5I1, MANSC4, ITGA1, RNF169, UNK, C8orf74, MYBPC2, AIF1, ZC3H6, LOC152586, APOBEC4, KIF4A, HIC1, POLQ, SHISA2, RBM39, UGGT2, ZNF865, MEIOC, ASB2, SYT8, FCER1G, MYOD1,
C1QB, PARD6B, AP1S3, ING5, OR10J5, WDR38, RAD51D, GSC2, PARD6G, FJX1, TMEM95, OR1I1, XRCC2, RNF2, TREM1, KRT40, RTN4RL1, FRMD6, FOXL1, SOX4, FOXG1, SNAI2, HPX, POF1B, FZD3,
PCDHGA7, MFGE8, NCCRP1, ACKR2, ZNF616, CDH1, TERB1, MFSD2B, SYNPO, ALG3, PCDHGA10, FBXO17, SLC66A2, SLCO2A1, MPZL3, SPMAP2L, KDM6A, LRRK2, ARL4A, GPR161, LIPG, ISLR, RAD9B, FRAS1, EHD2,
KLF4, SENP1, SELENON, SEMA4C, AMER3, MARVELD1, RGL3, NLRP12, SLC66A1, TNFAIP2, FOXD1, ANKRD34A, NAT8B, GATA2, AQR, EFCAB6, NCOR1, SMTNL2, FSHR, NEK8, CXCL14, IYD, ADAM29, KCNG3, GLDC,
OR13J1, PLK5, OSR1, DENND10, MRGPRX4, KLHL3, PCDHGA12, DHTKD1, HAND1, EN2, SVBP, METTL22, LHX2, LRRC38, DNAJB13, CD37, WNT5A, LOC100129924, IRF7, ATF5, TULP3, GNG10, D2HGDH, ABCA12, CD36,
FAT4, HACD4, PRF1, SLC10A1, STAG3, SECTM1, C3AR1, HEG1, SLCO6A1, FOS, PRG2, RBM44, TCEANC, CCND1, UVSSA, NXPH2, AMELY, CCDC175, RASSF1, CALB1, TMEM154, MTARC2, BAHCC1, NLRC4, CCL5,
ADAMTSL1, ARID5A, TAS2R13, TM9SF1, ALKBH8, CCDC15, BMP2, TINAG, SRPX, FAM110D, LIF, H2BC7, RHOBTB2, NUPR1, MEF2C, SH3YL1, OSBPL3, COL9A3, TICAM1, GABRG3, PLXNC1, ARMC12, SLC6A6, SLC39A1, LIN9,
GAS2L3, NT5DC3, SLURP1, MPIG6B, ABHD12B, ARSB, OR2C1, RAB8B, FAM217B, TOM1L1, C19orf67, EMC2, MIXL1, ABHD15, CCR8, RETN, CRABP2, ZDHHC11, POLE2, H2AC15, L3HYPDH, TAS2R42, C10orf53, LOC100132146, CNTLN,
GALNT14, TSPAN14, ZNF667, HSPA12B, FCGR2A, C1QTNF2, VANGL1, RMDN2, DUSP6, SNTA1, PODNL1, PHETA2, TAF12, MAGEE2, GPR142, LAMC1, CDKL5, CDC25C, ZNF354A, ARHGEF7, CYP1A1, MARCKSL1, IGSF8, VAX1, TRPC4,
ID2, SLC6A3, CNKSR2, MPZL1, ZNF445, MANSC1, NINL, FBXL3, MTPN, RASAL3, MMP21, PCSK4, SBF2, SLC22A6, LAMA4, ST14, PROX1, ERCC6L, SMAGP, MEI4, BSX, LYPD6, EPHX3, BOC, NHERF4,
CNDP1, GPX8, IGFBP5, DRC11, HIF3A, SLC26A3, EPCIP, CYBB, LYSMD3, LHFPL2, DNAH2, STARD8, FOXA1, C11orf91, ZC3H12B, DNAL4, AUTS2, OR6A2, SAMD8, SLC46A2, CFB, LGR6, CRIP1, SLC6A20, TRAT1,
GP6, AXL, RELL1

Gene list: r2 part of the ventral parvicellular reticular formation
